urea transport
Saccharomyces cerevisiae S288C, Gene Ontology annotations

The directed movement of urea into, out of or within the cell. Urea is the water-soluble compound H2N-CO-NH2.

Identifier: GO:0015840
Parent terms: is a one-carbon compound transport; is a nitrogen compound transport
Child terms with annotated genes: urea transmembrane transport (1)
Aspect: biological process
Evidence codes: IBA biological aspect of ancestor; IEA electronic annotation; IMP mutant phenotype

Genes annotated directly (2):
- DUR3 (Dur3p): involved in, IMP PMID:8335627; IBA; IEA
- NPR2 (nitrogen permease regulating protein NPR2): involved in, IMP PMID:7867803
